FAD transmembrane transporter activity
Drosophila melanogaster, Gene Ontology annotations

Enables the directed movement of flavin-adenine dinucleotide (FAD) from one side of a membrane to the other. FAD forms the coenzyme of the prosthetic group of various flavoprotein oxidoreductase enzymes, in which it functions as an electron acceptor by being reversibly converted to its reduced form.

Identifier: GO:0015230
Synonyms: flavin adenine dinucleotide transmembrane transporter activity; flavin-adenine dinucleotide transmembrane transporter activity
Parent terms: is a nucleotide transmembrane transporter activity
Aspect: molecular function
Evidence codes: IBA biological aspect of ancestor

Genes annotated directly (2):
- CG8026 (uncharacterized protein): enables, IBA
- PMP34 (Peroxisomal Membrane Protein 34): enables, IBA
